# DNA-binding transcription activator activity

Organism: Gallus gallus
Source: Gene Ontology annotations
Aspect: molecular function
Evidence codes: IBA biological aspect of ancestor; IEA electronic annotation; ISS sequence or structural similarity

A DNA-binding transcription factor activity that activates or increases transcription of specific gene sets.

Genes annotated directly (4):
- E2F1 (E2F transcription factor 1): enables, IEA; ISS
- MACC1 (MACC1, MET transcriptional regulator): enables, IBA; IEA
- MYOD1 (myogenic differentiation 1): enables, IEA; ISS
- MYOG (myogenin): enables, IEA; ISS

Genes annotated directly: enables, IEA (14):
- NR5A1 (nuclear receptor subfamily 5 group A member 1)
- A0A8V0XX09
- NKX2-5 (NK2 homeobox 5)
- GATA4 (GATA binding protein 4)
- NR4A3 (nuclear receptor subfamily 4 group A member 3)
- ZNF341 (zinc finger protein 341)
- MLXIPL (MLX interacting protein like)
- HSF5 (heat shock transcription factor 5)
- PPARA (peroxisome proliferator activated receptor alpha)
- E2F5 (E2F transcription factor 5)
- RUNX2 (runt related transcription factor 2)
- BNC1 (basonuclin 1)
- GRHL2 (grainyhead like transcription factor 2)
- HIF1A (hypoxia inducible factor 1 alpha subunit)

Further genes annotated to more specific terms (266):
E2F3, POU3F2, SOX7, LOC769000, ARNT2, TWIST1, TFEB, IRF1, STAT3, ZNF76, NR1H3, CSRNP2, GRHL3, HSF2, MYC, NR4A1, AR, RREB1, GRHL1, HOXB1, HLF, NFE2L2, MSX1, MSGN1, ESR1,
BCL11B, IKZF3, POU1F1, A0A8V0Z636, REL, ATMIN, ETV4, MYF5, RBPJL, A0A8V0XN14, PAX6, A0A8V0XXN0, PLSCR1, ZNF395, TFCP2L1, NFATC2, ELK4, GATA2, SOX9, FOSL2, SOX1, GTF2I, NEUROD1, ZNF711, SHOX,
IRF4, CEBPB, NFAT5, USF3, ETV5, A0A8V0XY91, NEUROD6, PHOX2B, HAND1, NHLH2, LHX2, FEZF2, GLIS1, GABPA, HOXC13, RBPJ, RFX6, A0A8V0YYM3, HOXA1, FOS, SMAD2, PLAG1, MYBL2, MEOX2, SOX2,
JUN, FLI1, CREB3L4, HOXD13, NFE2L1, HOXC11, ARX, TP73, CCDC160, HOXD8, A0A8V1A7R6, NFATC3, HOXD4, A0A8V0YHD2, ATF6B, EN2, ELF3, HOXA5, RFX5, SOX21, PGR, DLX5, POU4F2, SOX12, TCF12,
NFKB2, KMT2D, CSRNP1, BACH1, SIX5, ATF2, MAFF, FOXO1, MIXL1, STAT6, ELF1, BARHL1, PRDM16, SOX11, HSF1, RFXANK, TFAP4, E2F2, RFX2, A0A8V0ZF74, SREBF1, TBX5, DLX2, LMX1A, CREB3L3,
KLF10, ETS1, ATOH1, MAF, NR3C1, NEUROD2, WT1, ESRRG, PBX4, HOXC10, FOXO4, NFIB, ZNF423, NFYB, EHF, TCF21, ZNF131, USF1, GATA3, NFKB1, TBX21, EGR3, CEBPA, MEIS2, POU4F1,
IRF5, LOC426821, ZBTB17, GMEB2, ZIC3, PAX5, PRDM13, A0A8V0YCN1, ELF5, CARF, MECOM, MYB, NKX2-2, E4F1, ZNFB3, BARHL2, LOC112531072, ELK3, GBX2, FOXI1, GCM1, TFCP2, RUNX1, HOXA10, PLAGL2,
SOX3, NR1I3, NKX6-3, MEF2A, TCF3, MEF2B, SOX30, HOXB3, TFAP2D, VEZF1, MEF2C, FOXJ2, GCM2, CREBRF, TFAP2C, ZNF750, NFYA, ZBED1, OVOL3, OTX2, A0A8V1ADS8, ISL1, MAFA, KLF5, TBX19,
MEIS1, LHX4, HOXB7, ZIC1, KLF7, GLIS2, HINFP, HAND2, GMEB1, SIX3, HSF3, DMRT2, NFIA, NKRF, JUND, PRRX1, TBX3, SRF, PTF1A, RFX4, SOX17, ZBTB7B, HOXD3, ONECUT2, ZFAT,
SOX14, FOXN1, PRDM12, POU4F3, HOXD10, RORB, GSX1, HNF4A, HOXB2, PRDM2, HEYL, IRF6, TLX1, NR1H4, SREBF2, YY2, RFXAP, MITF, A0A8V0YNK0, GLI1, BHLHA15, ATF4, ALX1, OTX1, MYF6,
ZBED4, A0A8V0XHL7, ZNF639, EBF2, CLOCK, LOC101748577, TBX20, MLXIP, PROX1, FOXK2, MYCN, MYBL1, LHX3, ASCL2, FOXJ1, CEBPD

Identifier: GO:0001216
Parent terms: is a DNA-binding transcription factor activity
Child terms with annotated genes: DNA-binding transcription activator activity, RNA polymerase II-specific (278)
